GO0001821 histamine secretion
Homo sapiens, miEAA, miRWalk GO mature

microRNAs (12):
hsa-miR-27b-3p hsa-miR-484 hsa-miR-200c-3p hsa-miR-148a-3p hsa-miR-1-3p hsa-miR-203a-3p hsa-miR-224-5p hsa-miR-124-3p hsa-miR-155-5p hsa-miR-98-5p hsa-miR-148b-3p hsa-miR-199a-5p
